Organism: Homo sapiens
Source: miEAA, miRTarBase mature

microRNAs (29):
hsa-miR-30e-5p, hsa-miR-195-5p, hsa-miR-4524a-5p, hsa-miR-6838-5p, hsa-miR-548bb-3p, hsa-miR-30b-5p, hsa-miR-484, hsa-miR-548h-3p, hsa-miR-548z, hsa-miR-16-5p, hsa-miR-130b-5p, hsa-miR-4524b-5p, hsa-miR-520d-5p, hsa-miR-106b-5p, hsa-miR-15a-5p, hsa-miR-503-5p, hsa-miR-30a-5p, hsa-miR-548ac, hsa-miR-103a-3p, hsa-miR-524-5p, hsa-miR-548d-3p, hsa-miR-646, hsa-miR-93-5p, hsa-miR-497-5p, hsa-miR-30d-5p,
hsa-miR-4282, hsa-miR-15b-5p, hsa-miR-30c-5p, hsa-miR-424-5p

microRNA set: CDC37L1
